Organism: Mus musculus
Source: miEAA, miRPathDB GO Biological process mature

microRNAs (8):
mmu-miR-1946b, mmu-miR-1a-3p, mmu-miR-206-3p, mmu-miR-222-3p, mmu-miR-3080-3p, mmu-miR-3092-3p, mmu-miR-511-5p, mmu-miR-532-5p

microRNA set: regulation of mRNA catabolic process
